Organism: Homo sapiens
Source: miEAA, NPInter mature

microRNAs (1):
hsa-miR-23b-3p

microRNA set: SORCS2
